# positive regulation of chromosome separation

Organism: Macaca mulatta
Source: Gene Ontology annotations
Aspect: biological process
Evidence codes: IEA electronic annotation

Any process that activates or increases the frequency, rate or extent of chromosome separation.

Genes annotated directly: involved in, IEA (5):
- NCAPG (non-SMC condensin I complex subunit G)
- NCAPG2 (non-SMC condensin II complex subunit G2)
- NUMA1 (nuclear mitotic apparatus protein 1)
- SMC2 (structural maintenance of chromosomes 2)
- SMC4 (structural maintenance of chromosomes 4)

Further genes annotated to more specific terms (15):
- ANAPC11 (anaphase promoting complex subunit 11)
- ANAPC5 (anaphase promoting complex subunit 5)
- ANAPC7 (anaphase promoting complex subunit 7)
- CDC16 (cell division cycle 16)
- CDC20 (cell division cycle 20)
- CDC23 (cell division cycle 23)
- CUL3 (cullin 3)
- MAD2L1BP (MAD2L1 binding protein)
- MAPK15 (mitogen-activated protein kinase 15)
- NSMCE2 (NSE2 (MMS21) homolog, SMC5-SMC6 complex SUMO ligase)
- PLK1 (polo like kinase 1)
- PRAP1 (proline rich acidic protein 1)
- RB1 (RB transcriptional corepressor 1)
- SKA1 (spindle and kinetochore associated complex subunit 1)
- SKA3 (spindle and kinetochore associated complex subunit 3)

Identifier: GO:1905820
Synonyms: up regulation of chromosome separation; up-regulation of chromosome separation; upregulation of chromosome separation
Parent terms: is a positive regulation of cell cycle process; is a regulation of chromosome separation
Regulates: positively regulates chromosome separation
Child terms with annotated genes: positive regulation of mitotic sister chromatid separation (14); positive regulation of meiotic chromosome separation (1)
